# CEP97

Organism: Homo sapiens
Source: Harmonizome dataset Pathway Commons Protein-Protein Interactions
Set type: interacting protein
Association: protein-protein associations from low-throughput or high-throughput protein-protein interaction data
Measurement: association by data aggregation

centrosomal protein 97kDa.  (NCBI Entrez Gene Database, 79598)

Genes (119):
- ACTR3 (actin related protein 3)
- FKBP5 (FKBP prolyl isomerase 5)
- EFTUD2 (elongation factor Tu GTP binding domain containing 2)
- RPAP3 (RNA polymerase II associated protein 3)
- TLE3 (TLE family member 3, transcriptional corepressor)
- AHSA1 (activator of HSP90 ATPase activity 1)
- UBAP2L (ubiquitin associated protein 2 like)
- CAND1 (cullin associated and neddylation dissociated 1)
- SPAG9 (sperm associated antigen 9)
- STXBP4 (syntaxin binding protein 4)
- TMF1 (TATA element modulatory factor 1)
- CALM1 (calmodulin 1)
- SNAP23 (synaptosome associated protein 23)
- PPP6R2 (protein phosphatase 6 regulatory subunit 2)
- STUB1 (STIP1 homology and U-box containing protein 1)
- GTF3C3 (general transcription factor IIIC subunit 3)
- ANKRD44 (ankyrin repeat domain 44)
- NEURL4 (neuralized E3 ubiquitin protein ligase 4)
- SCRIB (scribble planar cell polarity protein)
- LYN (LYN proto-oncogene, Src family tyrosine kinase)
- NUP214 (nucleoporin 214)
- ERCC6L (ERCC excision repair 6 like DNA helicase)
- RGPD4 (RANBP2 like and GRIP domain containing 4)
- LPL (lipoprotein lipase)
- ARPC2 (actin related protein 2/3 complex subunit 2)
- HAUS5 (HAUS augmin like complex subunit 5)
- SLX4 (SLX4 structure-specific endonuclease subunit)
- FAM222B (family with sequence similarity 222 member B)
- RGPD8 (RANBP2 like and GRIP domain containing 8)
- TRPS1 (transcriptional repressor GATA binding 1)
- NUDC (nuclear distribution C, dynein complex regulator)
- TOPBP1 (DNA topoisomerase II binding protein 1)
- PRPF8 (pre-mRNA processing factor 8)
- SACK1H (scaffolding CK1 anchoring protein H)
- KIF24 (kinesin family member 24)
- KPNB1 (karyopherin subunit beta 1)
- HSP90AA1 (heat shock protein 90 alpha family class A member 1)
- FLII (FLII actin remodeling protein)
- RAI14 (retinoic acid induced 14)
- ANKRD52 (ankyrin repeat domain 52)
- SRPX (sushi repeat containing protein X-linked)
- BICD2 (BICD cargo adaptor 2)
- NLK (nemo like kinase)
- SKI (SKI proto-oncogene)
- SMAD4 (SMAD family member 4)
- UBC (ubiquitin C)
- CDK11A (cyclin dependent kinase 11A)
- BICD1 (BICD cargo adaptor 1)
- SKP2 (S-phase kinase associated protein 2)
- TFIP11 (tuftelin interacting protein 11)
- PPP5C (protein phosphatase 5 catalytic subunit)
- URI1 (URI1 prefoldin like chaperone)
- TAB1 (TGF-beta activated kinase 1 (MAP3K7) binding protein 1)
- SPAG5 (sperm associated antigen 5)
- CNOT11 (CCR4-NOT transcription complex subunit 11)
- PTGES3 (prostaglandin E synthase 3)
- POLR2E (RNA polymerase II, I and III subunit E)
- RANGAP1 (Ran GTPase activating protein 1)
- PASK (PAS domain containing serine/threonine kinase)
- OSBPL6 (oxysterol binding protein like 6)
- BORA (BORA aurora kinase A activator)
- FKBP4 (FKBP prolyl isomerase 4)
- TOMM34 (translocase of outer mitochondrial membrane 34)
- SUGT1 (SGT1 assembly cochaperone of MIS12 kinetochore complex)
- CNOT3 (CCR4-NOT transcription complex subunit 3)
- CNOT2 (CCR4-NOT transcription complex subunit 2)
- CEP290 (centrosomal protein 290)
- CCDC117 (coiled-coil domain containing 117)
- PLK1 (polo like kinase 1)
- DYNC1H1 (dynein cytoplasmic 1 heavy chain 1)
- RANBP2 (RAN binding protein 2)
- MYLK2 (myosin light chain kinase 2)
- SUMO1 (small ubiquitin like modifier 1)
- TAB2 (TGF-beta activated kinase 1 (MAP3K7) binding protein 2)
- USP19 (ubiquitin specific peptidase 19)
- PRR14L (proline rich 14 like)
- NUDCD3 (NudC domain containing 3)
- CNOT6 (CCR4-NOT transcription complex subunit 6)
- SLX4IP (SLX4 interacting protein)
- LRRC40 (leucine rich repeat containing 40)
- RSU1 (Ras suppressor protein 1)
- CEP76 (centrosomal protein 76)
- CNOT12 (CCR4-NOT transcription complex subunit 12)
- FABP3 (fatty acid binding protein 3)
- PRRC1 (proline rich coiled-coil 1)
- IKBKG (inhibitor of nuclear factor kappa B kinase regulatory subunit gamma)
- NSUN2 (NOP2/Sun RNA methyltransferase 2)
- HAUS1 (HAUS augmin like complex subunit 1)
- FAM222A (family with sequence similarity 222 member A)
- AIP (AHR interacting HSP90 co-chaperone)
- PTHLH (parathyroid hormone like hormone)
- CACYBP (calcyclin binding protein)
- SNRNP200 (small nuclear ribonucleoprotein U5 subunit 200)
- WDCP (WD repeat and coiled coil containing)
- TTC4 (tetratricopeptide repeat domain 4)
- ANKRD28 (ankyrin repeat domain 28)
- SHANK2 (SH3 and multiple ankyrin repeat domains 2)
- HAUS8 (HAUS augmin like complex subunit 8)
- TTC9C (tetratricopeptide repeat domain 9C)
- CSNK1A1 (casein kinase 1 alpha 1)
- DCTPP1 (dCTP pyrophosphatase 1)
- CCP110 (centriolar coiled-coil protein 110)
- CHORDC1 (cysteine and histidine rich domain containing 1)
- UNC45A (unc-45 myosin chaperone A)
- CHUK (component of inhibitor of nuclear factor kappa B kinase complex)
- RNF41 (ring finger protein 41)
- PKM (pyruvate kinase M1/2)
- CDC37 (cell division cycle 37, HSP90 cochaperone)
- CALD1 (caldesmon 1)
- BACH1 (BTB domain and CNC homolog 1)
- OBI1 (ORC ubiquitin ligase 1)
- BAG2 (BAG cochaperone 2)
- BTN1A1 (butyrophilin subfamily 1 member A1)
- HSP90AB1 (heat shock protein 90 alpha family class B member 1)
- TRIOBP (TRIO and F-actin binding protein)
- PPP2R1A (protein phosphatase 2 scaffold subunit Aalpha)
- GNB4 (G protein subunit beta 4)
- KNSTRN (kinetochore localized astrin (SPAG5) binding protein)
- HSPA1B (heat shock protein family A (Hsp70) member 1B)

Link: http://www.ncbi.nlm.nih.gov/gene/79598
